Organism: Homo sapiens
Source: Harmonizome dataset PFOCR Pathway Figure Associations 2023
Set type: pathway

Genes (10):
PLAU PTGS2 HGF EGFR DHRS9 FOS EGR1 AKAP12 EGR3 ERRFI1

Gene set: PMC2516358__F7
Time ordered sequential events control cellular decision of migration (Pathway Figure Optical Character Recognition, )
Study: PMC2516358
Link: https://pfocr.wikipathways.org/figures/PMC2516358__F7.html
